# SUMOylation of DNA methylation proteins

Organism: Homo sapiens
Source: Harmonizome dataset Reactome Pathways 2024
Set type: pathway
Association: protein-pathway associations from curated pathways
Measurement: association by literature curation

Genes (16):
- BMI1 (BMI1 proto-oncogene, polycomb ring finger)
- CBX2 (chromobox 2)
- CBX4 (chromobox 4)
- CBX8 (chromobox 8)
- DNMT1 (DNA methyltransferase 1)
- DNMT3A (DNA methyltransferase 3 alpha)
- DNMT3B (DNA methyltransferase 3 beta)
- PCGF2 (polycomb group ring finger 2)
- PHC1 (polyhomeotic homolog 1)
- PHC2 (polyhomeotic homolog 2)
- PHC3 (polyhomeotic homolog 3)
- RING1 (ring finger protein 1)
- RNF2 (ring finger protein 2)
- SCMH1 (Scm polycomb group protein homolog 1)
- SUMO1 (small ubiquitin like modifier 1)
- UBE2I (ubiquitin conjugating enzyme E2 I)

Link: https://reactome.org/PathwayBrowser/#/R-HSA-4655427
